Set: Glycolysis and Gluconeogenesis(Mus musculus)
Species: Mus musculus (genes given as human orthologs)
Database: Harmonizome dataset WikiPathways Pathways 2014
Link: http://www.wikipathways.org/instance/WP157_r81906
Set type: pathway

Genes (47):
FBP2, MDH1, PFKP, HK2, SLC2A4, ENO1, SLC2A3, GAPDH, G6PC1, HK3, PDHX, PKM, MDH2, PFKL, ALDOC, ALDOA, PGK2, GCK, LDHB, PDHA1, SLC2A1, PGAM2, ENO2, ENO3, GOT1,
PGK1, PKLR, ALDOB, MPC2, DLAT, GPI, TPI1, SLC2A2, MPC1, PFKM, GAPDHS, SLC2A5, FBP1, PCK1, GOT2, LDHA, PGAM1, HK1, LDHC, PDHB, PC, DLD
